Curated gene-disease associations, Comparative Toxicogenomics Database
Organism: Homo sapiens
Each line gives the genes, then the name.

FGFR2 (PMID 17449949) -> Cutis Gyrata Syndrome of Beare And Stevenson
ELN (PMID 12189163); PYCR1 (PMID 19648921); SAGG (PMID 16424879) -> Cutis Laxa
LTBP4 (OMIM 613177) -> Cutis Laxa With Severe Pulmonary, Gastrointestinal, And Urinary Abnormalities
ALDH18A1 (OMIM 616603); ELN (OMIM 123700); FBLN5 (OMIM 614434) -> Cutis Laxa, Autosomal Dominant
ATP6V0A2 (OMIM 219200) -> Cutis Laxa, Autosomal Recessive, Type IIA
PYCR1 (OMIM 612940) -> Cutis Laxa, Autosomal Recessive, Type IIB
FBLN5 (PMID 12189163) -> Cutis laxa, recessive
ELANE (OMIM 162800) -> Cyclic neutropenia
CRB2 (OMIM 219730) -> Cystic Kidney Disease with Ventriculomegaly
CTNS (PMID 15879904) -> Cystinosis
CTNS (OMIM 219900) -> Cystinosis, Late-Onset Juvenile or Adolescent Nephropathic Type
CTNS (OMIM 219750) -> Cystinosis, ocular nonnephropathic
SLC3A1 (OMIM 220100); SLC7A9 (OMIM 220100) -> Cystinuria
CXCL10 (PMID 18957084); CXCL11 (PMID 18957084); CXCL9 (PMID 18957084) -> Cystitis, Interstitial
FLCN (PMID 27072130); PKD1 (PMID 21685914) -> Cysts
STAT1 (PMID 16688530); VCP (PMID 28494016) -> Cytomegalovirus Infections
ACAT2 (OMIM 614055) -> Cytosolic acetoacetyl-CoA thiolase deficiency
COL2A1 (OMIM 609162) -> Czech dysplasia, metatarsal type
HSD17B4 (OMIM 261515) -> D-BIFUNCTIONAL PROTEIN DEFICIENCY
GLYCTK (OMIM 220120) -> D-glycericacidemia
SLITRK6 (OMIM 221200) -> DEAFNESS AND MYOPIA
POU4F3 (OMIM 602459) -> DEAFNESS, AUTOSOMAL DOMINANT 15
MYO6 (OMIM 606346) -> DEAFNESS, AUTOSOMAL DOMINANT 22;DFNA22 DEAFNESS, AUTOSOMAL DOMINANT 22, WITH HYPERTROPHIC CARDIOMYOPATHY,
REST (OMIM 612431) -> DEAFNESS, AUTOSOMAL DOMINANT 27
CRYM (OMIM 616357) -> DEAFNESS, AUTOSOMAL DOMINANT 40
MYH14 (OMIM 600652) -> DEAFNESS, AUTOSOMAL DOMINANT 4A
CEACAM16 (OMIM 614614) -> DEAFNESS, AUTOSOMAL DOMINANT 4B
MIR96 (OMIM 613074) -> DEAFNESS, AUTOSOMAL DOMINANT 50
TNC (OMIM 615629) -> DEAFNESS, AUTOSOMAL DOMINANT 56
DIABLO (OMIM 614152) -> DEAFNESS, AUTOSOMAL DOMINANT 64
TBC1D24 (OMIM 616044) -> DEAFNESS, AUTOSOMAL DOMINANT 65
CD164 (OMIM 616969) -> DEAFNESS, AUTOSOMAL DOMINANT 66
OSBPL2 (OMIM 616340) -> DEAFNESS, AUTOSOMAL DOMINANT 67
HOMER2 (OMIM 616707) -> DEAFNESS, AUTOSOMAL DOMINANT 68
KITLG (OMIM 616697) -> DEAFNESS, AUTOSOMAL DOMINANT 69
MCM2 (OMIM 616968) -> DEAFNESS, AUTOSOMAL DOMINANT 70
GRXCR2 (OMIM 615837) -> DEAFNESS, AUTOSOMAL RECESSIVE 101
EPS8 (OMIM 615974) -> DEAFNESS, AUTOSOMAL RECESSIVE 102
CLIC5 (OMIM 616042) -> DEAFNESS, AUTOSOMAL RECESSIVE 103
RIPOR2 (OMIM 616515) -> DEAFNESS, AUTOSOMAL RECESSIVE 104
